Gene set: H3K27me3_Adipose Nuclei
Species: Homo sapiens
Database: Harmonizome dataset Roadmap Epigenomics Histone Modification Site Profiles
Set type: histone modification site profile
Association: gene-histone modification site profile associations by modification of histone near gene in cell or tissue
Measurement: histone DNA-binding by ChIP-seq

Genes (582):
TAF1, ROCK1P1, ACVR1C, RORC, C1R, OR5AU1, DNAH12, BARX1, MIR190B, CASP14, VSIG1, LINGO3, CSPG4, LUZP2, SOX30, SLC4A11, OR14I1, MROH7, APOE, CALML5, TRPM1, OLFM3, CDH13, S100A12, MCC,
NRIP2, ACSBG1, ADAMTS20, AJM1, CCL16, LOC286094, KCNMB1, FETUB, ALOX15P1, CNFN, ATRNL1, ZFHX4, GARIN5B, CPZ, ANKS4B, PRDM13, KRTAP2-1, RIMKLA, CBLIF, GUCA2A, SMIM45, PIK3CD, CDH18, LOC100130673, NACAD,
CGREF1, COLCA1, FLNC, IL36B, JAM2, KCNJ3, EMID1, PCP4L1, NLRP12, SGK1, OFD1, PENK, CALCR, KRTAP5-9, NLRC3, DOK6, FAM120C, CADM4, SDR42E1, KCNN2, PTPRJ, KRABD1, MSC, FBLN5, MEDAG,
FAT1, MIR888, FGF12, SCIN, NANOG, NEBL, CHMP4C, GABRA3, PACSIN3, RGS4, MIR4291, HAS2, MIR514B, KIF5C, ARAF, SNCA, AIFM3, NAP1L6P, SNAP25, SEMA6D, SV2A, MIR105-2, MIR196A1, BCL2L10, NETO2,
LOC100507651, HBBP1, GALR1, CARD11, SPRED3, KCTD8, SHISA8, RNF212, FAM107A, H2BC10, FGFR3, LRRC25, CD34, ADAMTS19, POPDC3, KRT78, S1PR3, WFDC6, MRGPRF, SFRP2, MIR142, TLL2, DACH1, REM1, GABRE,
CATSPER4, NPBWR2, CLSTN3, NDNF, GIP, FXYD6, AEBP1, GPR88, MEIS1, TPM1, ANKRD55, PRKAG3, LINC01555, EFNA1, M1AP, PCOLCE, GABRG2, BCRP2, CIROZ, OR4S1, ABCC13, TPPP3, B3GAT2, PLLP, KCNG3,
F11, MMP28, CFAP107, STMN3, OR2Y1, CHST8, FAM131C, RIPPLY2, CRYAB, NTRK2, MIR519A1, TNR, ONECUT2, LDB2, FHL1, ADAM5, PAK5, LOC643201, SLC16A12, STK32A, CCM2L, PLCB4, KRTAP3-2, SNX16, DPYSL3,
ACP5, TAFA3, TMEFF1, ANKRD18B, NTNG1, ENO4, LY6E-DT, CLK3, ZBTB7C, LOC646862, VWC2, SIGLEC10, CLCNKB, PHGR1, TOP1P2, RGS7, TCHHL1, LGI1, RPP25, L1TD1, ADGRE3, GPRC5A, MIR34C, SLC7A8, GPR55,
UST, ART1, FAM199X, ZNF365, ALX1, HRG, MCAM, LCE1A, MIR4783, PRPS2, CTSLP8, LOC392232, MIR3690, RASEF, NSUN7, BASP1, DSCAM, ST6GALNAC5, RAB27B, CORT, UGT8, HAMP, ADAM19, C6orf132, AXL,
NPFFR2, SCN10A, OR2T11, SERPINE2, HS3ST3A1, FEZF1, MAGEB18, TRAPPC2, UHRF1, LGR5, THSD4, ZEB2-AS1, CAPN14, CHRNA1, UNC5D, TBC1D8B, FXYD5, ISM2, FAM238C, TNC, IGLL5, DYNLT5, TMCC2, IL24, CHL1,
PERP, NUP210P1, ALDH1L1, C8orf34, CRYGB, CASKIN1, PSORS1C2, SLC16A9, PCDHB8, PHEX, BAALC-AS2, CRTAC1, MMP24, GALNT16, TNFRSF1B, OR2AT4, SAMD5, SFRP5, LSR, PCDH17, NRCAM, OR6V1, TAAR2, MIR128-2, TESPA1,
KCNK9, MIP, LINC02860, PIP, PTCHD1, TACR3, C12orf56, ITGA11, DGCR5, KCNMA1, NPM2, CDHR5, IGBP1, DCANP1, VIL1, KCNJ8, AMPD3, MIR125B1, HES7, HNF4A, FOXA1, TAC1, RAB39A, LRP1B, ACADL,
WIPF3, KCNH8, TRHDE, C6orf118, CD300LF, NKAIN2, PON1, DIPK1C, TMC4, DACT1, MICAL3, WFIKKN2, ITGA4, CX3CL1, TMEM255A, LOC154449, BHMT, PTPRF, GJB4, SYNPR, SIGLEC7, SEMA3F, SDC1, PLCXD3, SNORA35,
PLEKHA6, KCNH7, CDA, GPR61, INSM1, PTGER1, TFAP2E, CD70, FSTL3, AKR7L, GREP1, ANKS1B, FRMD4B, MIR146B, CTRB2, PKD1L2, GRIN2D, AQP4-AS1, NKX6-3, PIK3R6, TRIM14, SLC35D3, LOC283731, RORB, CHST9,
MROH7-TTC4, NFE2, C9orf50, SACK1C, NOL4, HTR1B, SEZ6L2, FOXB2, KCNA1, DGKZ, GJB2, PRKAA2, CD160, LCE1C, KDR, AZU1, GATA1, NALCN, RBMXL2, ADAMTS14, SRL, IRS1, A1BG-AS1, DMRTC2, MEOX1,
KCNB2, ZNF674, SLC4A4, TMEM171, MIR34B, TMEM176B, FGFBP1, CIITA, LOC100506172, IGFBP1, KANK1, PDZD4, PMP22, PODN, STX1B, AP1B1P1, DCD, SLC34A3, PPM1N, SUSD5, HS3ST1, PTPRE, FCRL4, CD177, FAM162B,
SLC46A2, TRPV6, CHST3, KISS1, SYT1, SIX4, CPT1C, CD209, PIRT, KCNIP4, KCNQ1DN, TSPEAR-AS2, FUT2, IL10, OR1D2, FAM184B, FLJ22184, ELOVL4, GREB1, NOVA1, SLCO2A1, DLX6, LYPD3, ERICH3, CPAMD8,
RNF150, PLEKHG3, CHN1, SACK1B, ACOT12, MIR890, SERTM2, WNT2, BMAL2, ATP6V1B1, FKBP10, SFTA3, COLGALT2, ETNPPL, PHYHIPL, ATP10A, MAGEC2, MDFI, PCDH10, MIR518C, MAB21L2, PON3, COL12A1, GABRR3, BASP1-AS1,
MARCHF1, C17orf107, GABRA1, MYO1F, NPW, NIM1K, PDE3A, OR7G3, ISLR2, NPNT, SAXO4, TMC6, LCN10, MKRN3, ZNF890P, HS6ST3, SPTSSB, ADRA2B, SGCZ, PRR29, SACS, PRSS57, SEPTIN6, FSTL5, EFCC1,
SBSN, RUNDC3A, PCGF2, FLNA, MAGEB1, CST1, NLGN4X, AQP5, SCTR, RHBG, RAB6B, KCNE4, F2R, AP1M2, HOOK1, ATP1B4, CTXN2, IKBKG, GRIK1, PLA2G7, CPNE4, ADORA2B, CLCN5, FCGR2A, CHST4,
MME, CRYGA, GRIN2B, PF4V1, GUCA2B, MIR500B, ZNF81, ITGB8, P2RX2, PNMA8A, GALNT3, GPR39, P3H4, CEP170B, MAPK12, DNAJC6, MIR4760, BRSK1, CRISPLD1, NCKAP5, SLC22A8, HAGHL, MPP1, KRTAP5-4, PTCHD3,
CHRNA2, DKK1, CLIP4, TEX26, SEC14L2, NKAPP1, MIR205, NPTX2, ITM2C, ARMCX3, HPSE, FOXG1, PDGFRL, WNT7A, CRHR2, GABRA2, TAT, ENHO, MCHR2, MIR153-2, ALDH8A1, MIR1250, UCHL1, PTGER2, ALPP,
SPEM1, CLDN3, RD3, BCOR, ILDR1, UCMA, TAS1R3, DOCK10, LOC340074, FRG1BP, H2AC2P, TESC, SHANK3, SPHKAP, NHLH1, GNAO1-AS1, STAC, HEYL, RHOBTB1, SNX22, ALPL, LOC100190940, PABPC3, UBE2A, PDLIM3,
MIAT, IKZF3, DBX2, GLIPR2, MDGA2, TF, SMPDL3B
